microRNA set: telomeric 3' overhang formation (GO:0031860)
Species: Homo sapiens
Database: miEAA, GO Annotations indirect mature

microRNAs (126):
hsa-miR-498-5p hsa-miR-6887-5p hsa-miR-215-5p hsa-miR-4649-3p hsa-miR-5093 hsa-miR-185-5p hsa-miR-484 hsa-miR-4768-3p hsa-miR-660-3p hsa-miR-4279 hsa-miR-4755-5p hsa-miR-378a-3p hsa-miR-3175 hsa-miR-6808-5p hsa-miR-6817-5p hsa-miR-3925-5p hsa-miR-544b hsa-miR-539-3p hsa-miR-7113-5p hsa-miR-6842-3p hsa-miR-4306 hsa-miR-6780b-5p hsa-miR-604 hsa-miR-940 hsa-miR-7702
hsa-miR-6129 hsa-miR-2110 hsa-miR-3150b-3p hsa-miR-130b-5p hsa-miR-4510 hsa-miR-210-3p hsa-miR-6127 hsa-miR-6869-5p hsa-miR-6809-3p hsa-miR-3124-3p hsa-miR-6077 hsa-miR-6791-3p hsa-miR-4768-5p hsa-miR-4639-3p hsa-miR-6870-5p hsa-miR-132-3p hsa-miR-335-3p hsa-miR-3929 hsa-miR-99a-3p hsa-miR-1200 hsa-miR-7160-5p hsa-miR-6133 hsa-miR-34a-5p hsa-miR-6760-5p hsa-miR-6727-3p
hsa-miR-4727-5p hsa-miR-4722-3p hsa-miR-6858-5p hsa-miR-1252-3p hsa-miR-5698 hsa-miR-4640-5p hsa-miR-485-5p hsa-miR-3160-5p hsa-miR-4633-3p hsa-miR-4689 hsa-miR-544a hsa-miR-6500-5p hsa-miR-6830-3p hsa-miR-1292-5p hsa-miR-6893-5p hsa-miR-4481 hsa-miR-4324 hsa-miR-4261 hsa-miR-320b hsa-miR-4723-5p hsa-miR-4725-3p hsa-miR-99b-3p hsa-miR-1976 hsa-miR-6829-3p hsa-miR-6794-3p
hsa-miR-4644 hsa-miR-7111-5p hsa-miR-6747-3p hsa-miR-331-3p hsa-miR-4753-3p hsa-miR-6845-5p hsa-miR-6762-3p hsa-miR-6796-3p hsa-miR-1296-3p hsa-miR-1304-3p hsa-miR-4524b-3p hsa-miR-5006-3p hsa-miR-4726-5p hsa-miR-6512-5p hsa-miR-23b-5p hsa-miR-4722-5p hsa-miR-21-3p hsa-miR-4784 hsa-miR-1827 hsa-miR-647 hsa-miR-375-3p hsa-miR-766-5p hsa-miR-4769-3p hsa-miR-511-5p hsa-miR-4271
hsa-miR-4496 hsa-miR-1-3p hsa-miR-1182 hsa-miR-4478 hsa-miR-6874-5p hsa-miR-373-3p hsa-miR-8085 hsa-miR-6795-5p hsa-miR-4446-5p hsa-miR-491-5p hsa-miR-642a-5p hsa-miR-6731-5p hsa-miR-6762-5p hsa-miR-6833-3p hsa-miR-320a-3p hsa-miR-23a-5p hsa-miR-30a-5p hsa-miR-5584-5p hsa-miR-122b-3p hsa-miR-6130 hsa-miR-6873-5p hsa-miR-485-3p hsa-miR-192-5p hsa-miR-665 hsa-miR-6884-5p
hsa-miR-4745-5p
